Set: organic
Species: Homo sapiens
Database: Harmonizome dataset GeneRIF Biological Term Annotations
Set type: biological term
Association: gene-biological term associations from literature-supported statements describing functions of genes
Measurement: association by literature curation

Genes (77):
ABCC1, ABCC2, ABCC4, AHR, ALOX5, ALPL, APEX1, AR, AS3MT, CAV1, CD14, CHRFAM7A, CLDN1, CXCL8, CYP2D6, CYP3A4, ENO2, ESR1, ESR2, GADD45A, GGT2P, GNRH1, GSTA1, GSTT1, HNF1A,
HNF1B, KCNK3, KLK3, MYLK, NOD2, OSCP1, PCNA, PDZK1, PLAGL1, PON2, PRL, PRNP, RALBP1, S100A8, S100B, SCNN1A, SCNN1B, SCNN1G, SLC13A3, SLC17A3, SLC17A4, SLC22A1, SLC22A11, SLC22A12, SLC22A16,
SLC22A2, SLC22A3, SLC22A4, SLC22A5, SLC22A6, SLC22A7, SLC22A8, SLC22A9, SLC29A4, SLC2A9, SLC43A1, SLC47A1, SLC51B, SLC5A7, SLC75A1, SLCO1A2, SLCO1B1, SLCO1B3, SLCO4C1, SLCO5A1, SORD, SORL1, SPP1, TLR2, TLR4,
TP53, VNN1
